Organism: Arabidopsis thaliana
Source: UniBind robust binding sites (part 2 of 2)
Method: ChIP-seq peaks with a well-placed motif match, within 1000 bases of a transcription start site

Genes with a site, most supported first, continued:
AT5G04185, AT5G25940, AT5G26146, MIR156f, AT5G26160, AT5G26270, AT5G26330, AT5G26740, MYB86, SK 11, AGL93, SFP2, AT5G27430, AT5G27930, AT5G04595, AT5G04605, AT5G27950, NEK3, AT5G28295, AT5G28300, AT5G28610, PHL1, AT5G33300, AT5G35370, AT5G35375,
AT5G35560, AT5G35730, HK2, HCF109, scpl1, AT5G36925, ARF8, RVE2, AT5G37540, AT5G37610, AT5G37790, AT5G05585, AT5G37980, AT5G38240, AT5G38540, AT5G38550, AT5G05855, AT5G39560, AT5G39570, AT5G39580, PRE1, AT5G39970, AATP1, UMAMIT42, AT5G40690,
AGP24, AT5G41071, BTI3, AT5G41780, AT5G06205, CIP1, AT5G41890, MIR166e, AT5G41908, AT5G42000, ABIL4, RPN12b, AT5G42050, AT5G42092, AT5G42410, BKI1, AT5G06405, AT5G06415, AT5G42880, AT5G42950, ZF3, SPL2, AT5G43310, AT5G43420, AT5G06505,
AT5G06515, AT5G43440, AT5G43590, UAH, TZP, PnsB5, APS4, CAD1, TUB4, AT5G44345, AT5G44380, AT5G44410, AT5G44440, AT5G44574, AT5G44820, AT5G45290, BMY2, maMYB, AT5G45430, AT5G45480, AT5G45490, AT5G45580, AT5G06745, AT5G45730, MEE62,
AT5G45840, AT5G45990, AT5G46325, FLS2, AT5G46580, AT5G46595, AGD9, AT5G46770, AT5G46780, AT5G06880, MIR160c, AT5G46850, AT5G46890, AT5G46900, AT5G46910, LIL3:2, BI1, AT5G47180, ERF2, AT5G06965, AT5G06985, HAT2, AT5G07005, TIP2;3, AT5G47455,
mtACP3, FRA1, AT5G47940, MIR5665, PAT1, ACAT2, AT5G48280, AT5G48290, AT5G48320, RUG2, AT5G07095, AT5G07105, AT5G48412, AT5G48540, HINT3, AT5G48620, WRKY48, AT5G49525, GH9A1, AT5G49850, AT5G49900, cpHsc70-2, AT5G50170, AT5G50335, AT5G50420,
AT5G50423, HVA22E, AT5G50900, FUM2, SDHAF2, AT5G51105, AT5G51390, AT5G51410, AT5G51780, AT5G51790, AT5G07825, AT5G07855, BAG1, AT5G52430, HCF106, SCL8, AT5G07955, RCAR3, AT5G53540, AT5G53570, GRF7, AT5G53830, AT5G53910, AT5G53920, AT5G53940,
AT5G54300, AT5G08215, Fh5, THI1, AT5G54850, AT5G54855, NHX3, SVL1, AT5G55530, AT5G55620, AT5G55860, AT5G55960, ARP8, AT5G56190, AT5G08595, OXS3, NDL1, AT5G08645, GNC, AT5G57010, ckl12, AT5G57040, AT5G57070, AT5G57080, AT5G57340,
AIL5, AT5G57510, AT5G57580, AT5G57610, AT5G08725, CIPK21, AT5G57650, AT5G57655, AT5G57710, XBAT32, MIR8167e, AT5G57830, AT5G57885, AT5G57887, AT5G57960, AT5G57970, AT5G08815, AT5G08830, NET4A, WNK4, EXO70B1, AT5G08845, ATL63, AT5G58790, AT5G58950,
AT5G59020, AT5G59140, RABA2D, UBC7, AT5G59350, AT5G59490, AT5G59500, AT5G59540, UGT76E2, AT5G59610, VIP2, AT5G59732, AT5G59960, AT5G60270, AT5G60460, AT5G60760, OBP4, COB, GUS1, AT5G61290, AT5G61330, AT5G61412, MYB28, AT5G61520, AT5G61530,
AT5G61540, AT5G61820, AT5G61830, ML1, AT5G61970, AT5G09045, ARF2, SLK2, BAG2, AT5G09060, AT5G62760, AT5G62770, AT5G09090, AT5G62900, HCA2, AT5G63410, GSA1, FLS3, FLS5, SNRK2.5, PDF2.5, ARI15, DGK2, UVR8, AT5G63930,
RGLG3, SAL1, AT5G63990, AT5G64110, AT5G64320, AT5G64650, PROPEP3, AT5G09295, TGA1, GCL1, AT5G65340, AGP7, AT5G09385, AT5G65480, AT5G09435, AT5G65685, BAM1, AT5G09455, AT5G09465, AT5G09505, PSK5, ACR1, AT5G65925, CHY1, AT5G65950,
AT5G09545, AT5G09555, MLO10, AT5G65990, AT5G66053, ARO2, AT5G66310, AT5G66330, AT5G66335, AT5G66340, AT5G66560, AT5G09665, AT5G09675, AT5G66670, AT5G66675, AT5G66740, AT5G66790, AT5G09735, AT5G66817, AT5G09785, SNRK2.3, AT5G66950, ABA1, EPS1, AT5G67170,
AT5G09845, AT5G67220, IRX14-L, CYCD3;2, AT5G67290, ARA12, CKA1, AT5G67385, AT5G67410, AT5G67455, FH6, AT5G67510, APK4, AT5G67550, ARLA1D, NAC001, AT1G01150, GIF2, AT1G04007, RABA3, AT1G01210, AT1G01240, RCAR1, AT1G01390, ACS2,
AT1G01540, PIP1C, SPPL4, PUB54, PRD3, AT1G01710, KEA1, AT1G04067, AT1G02420, AT1G03030, NET1D, MCCA, AT1G03230, BSU1, NET3A, AT1G03610, FLA9, ABCI18, AT1G04000, SDD1, ABCC5, XIB, KCS2, AXR3, AT1G04253,
YUC3, CLE20, AT1G04327, AT1G04333, AT1G05087, AT1G05120, emb2394, GLR3.4, AT1G05310, AT1G05320, AT1G05410, chr31, NTMC2T2.1, AT1G05660, UGT74E2, AT1G05950, GLX2-4, AT1G06135, EMB1444, PMD2, AT1G06550, AT1G06560, AT1G06590, AT1G06610, AT1G06620,
DRIP1, GAUT6, AT1G07040, AT1G07135, AT1G07485, RTFL3, AT1G07550, AT1G07560, ECA4, TGA9, AT1G04653, FATB, AT1G04657, AT1G08610, PKDM7D, AT1G08800, AT1G04673, AT1G04677, AT1G08950, CAX11, AT1G09170, AT1G09176, AT1G04697, AT1G09390, AT1G09440,
AT1G04703, AT1G09650, ECA3, AT1G10140, WLIM1, MPK1, AT1G04783, AT1G10350, GLP7, ACLA-1, AT1G10740, AT1G10745, AT1G10900, LOV1, MLO4, AT1G11010, AT1G11020, AT1G11100, AT1G11110, AT1G11125, AT1G11170, AT1G11175, XTH8, AT1G11550, AT1G04867,
NRT1.1, EXPA7, AT1G04963, AT1G12600, RPF1, AT1G12990, MIR8166, AOC4, AT1G05013, AT1G13448, LAG13, PSK1, AT1G13640, AFP2, AT1G13940, VIK, AT1G05103, AT1G14640, HB32, XTH28, AT1G14730, TTA1, AT1G14770, NUP155, NUDT18,
AT1G15060, LPP2, GLYI4, AT1G15420, AT1G15430, AT1G05207, LHCB6, AT1G15825, AT1G15830, MGT2, AT1G16020, AT1G16170, AT1G16180, AT1G16500, UP6, AT1G16740, AT1G16750, SRG1, AT1G05283, SPS2, CYP72C1, AT1G17147, UBC34, AT1G17285, AT1G17310,
AT1G17660, AT1G17670, AT1G17680, AT1G05323, PEPR2, ABCG11, GER2, AT1G17930, AT1G17940, EBS5, AT1G18265, AT1G18270, AT1G18280, HIK, AT1G18390, AT1G18460, IBS1, AT1G05407, AT1G05413, NRP2, AT1G05447, WRKY61, AT1G19000, AT1G19110, DA1,
AT1G19373, AT1G19376, AT1G19380, DHAR1, GAMMA CA1, AVA-P2, APS2, AT1G19930, AT1G20030, AT1G20040, HYD1, AT1G20170, AT1G20180, COR47, CAT3, AT1G20670, AT1G05563, AT1G20691, HMGB2, HMGB3, WOX14, ESC, WAK2, AT1G05647, AT1G21380,
AT1G05663, AT1G05667, U6atac2, emb2170, AT1G21395, AT1G21580, AT1G21680, p24delta5, AT1G05693, AT1G05697, AT1G05727, AT1G22180, AT1G22230, AT1G05737, PAPP2C, AT1G22520, MYB3, A/N-InvD, AT1G22660, AT1G22882, AT1G22930, LPR1, AT1G23052, AT1G23130, AT1G05813,
CSLA03, ARF1, AT1G23710, BCA3, ALDH2B7, SPDS1, AT1G24475, AT1G05953, AT1G25390, AT1G05963, UPS5, AT1G26558, AT1G26620, EXPA10, AT1G26850, AT1G06047, AT1G27200, AT1G06053, AT1G27210, AT1G27921, AT1G06113, AT1G28135, LCR31, AT1G28650, NUDX15,
AT1G29000, AT1G29020, AT1G29195, AT1G29290, AT1G06297, AT1G06303, AT1G29980, AT1G30190, AT1G30660, AT1G06433, ROPGEF14, PUT2, AT1G32127, RCD1, AT1G06627, AT1G06633, AT1G32920, NAC014, GXMT1, ANNAT1, BZIP60, MIR5024, NPQ4, AT1G44790, AT1G07323,
AT1G47610, AT1G47845, AT1G47970, AT1G48040, KU80, GCR1, DHNAT1, AT1G48750, AT1G48870, TBL7, AT1G48970, AT1G48980, AT1G49205, AT1G49310, LACS2, RTV1, CXE5, AT1G07583, AT1G07587, ABF1, AT1G07593, AT1G49900, BUB3.2, THFS, AT1G50630,
AT1G50659, AT1G50930, GA2OX7, AT1G51540, IAA18, AT1G52420, AT1G52855, AT1G52860, PAP5, AT1G53040, AT1G53220, AT1G53233, PPC1, AT1G53345, AT1G53440, AT1G53560, NAC020, AT1G54410, AT1G54420, PES1, AT1G54575, IDD7, AT1G08037, PLDEPSILON, PRA7,
AT1G55240, AT1G55265, AT1G55690, AT1G08087, NAC1, AT1G56225, AT1G08127, AT1G56553, AT1G57590, AT1G57600, AT1G58420, AT1G58602, AT1G08257, CW9, AT1G59710, AT1G59880, AT1G08283, BRD4, U12, AT1G61280, AT1G61760, AT1G08437, BGLU46, AT1G61910, AT1G61920,
AT1G62370, FMO GS-OX3, AT1G08573, CuAO1, AT1G63055, AT1G63057, AT1G63240, CLE14, HMA5, GPX8, TRM12, AT1G63720, RBOH F, NAC027, DAA1, TOM7-2, UBC28, AT1G64330, GH9C2, AT1G64405, AT1G65010, AT1G65486, AT1G65510, AT1G65690, AT1G66760,
AT1G66810, AT1G66820, AT1G66900, AT1G67000, SWEETIE, AT1G67300, AT1G67310, AT1G67480, AT1G67510, SUFE2, MAP70-1, AT1G68500, BBX14, KCS6, TKPR2, CRF10, AT1G68670, NUDX1, AT1G68770, IDA, AT1G69080, AT1G69085, AT1G69130, AT1G09043, AT1G69290,
AT1G69300, NAP, AT1G69520, AT1G09073, CUL3B, AT1G69680, AT1G70000, AT1G70420, AT1G70450, CRK2, AT1G70740, AT1G70790, MLP43, CLE17, AT1G09217, AT1G71020, HIPP20, AT1G71080, AT1G71090, AT1G71710, ABCG25, AT1G71980, AT1G72180, AT1G72230, PSY1R,
AT1G72480, CKL2, NF-YA3, AT1G09343, AT1G72920, AT1G73200, scpl2, AT1G73390, AT1G73460, NUDT21, AT1G73550, AT1G09393, AT1G09397, LCR64, LCR65, MIR159a, AT1G73740, SS3, AT1G74370, XXT5, AT1G74510, AT1G74800, AT1G74830, AT1G75400, AT1G09573,
GH9B7, GASA1, sks18, AT1G75800, AT1G75900, AT1G76170, AT1G09613, SOB3, AT1G76670, AT1G76810, AT1G76820, AT1G76920, SKP2B, AT1G77500, PDIL1-2, AT1G77525, AT1G77670, AT1G77680, AT1G77682, AT1G09743, AT1G09747, AT1G77700, AT1G77910, AT1G09787, MIR775,
AT1G78210, AT1G78265, AT1G78460, PSBR, AT1G79080, MC6, OCT2, AT1G79485, AT1G79540, AT1G09897, RAD23B, AT1G79660, GL2, APT2, AT1G80280, AT1G80290, AT1G80400, AT1G80630, AT1G80640, WRKY40, MGT1, AT1G80910, AT1G80940, PDE345, RHA2B,
PAP1, AT2G01275, MEE65, AT2G03995, AT2G01480, PAHX, AT2G01600, PUX2, AT2G01667, AT2G01680, AT2G01820, GAD4, LCR69, AT2G02160, AT2G02170, TOM3, AT2G02600, AT2G03020, WRKY3, NRP1, MIR398a, PAP9, AT2G04080, AT2G04725, AT2G05320,
GRP3S, AT2G05540, RIPK, PLA2-ALPHA, MGDC, AGP9, FUT4, LCR10, AT2G16790, AT2G16800, UBC23, LYM2, AT2G17150, AT2G17160, Kin3, CPK6, AT2G17340, TRM26, AT2G17590, AT2G17787, ERD7, CSP3, AT2G07025, HB24, AT2G18360,
AT2G18370, AT2G18560, AT2G18670, AT2G18680, AT2G18685, TPS11, DGK3, AT2G18980, AT2G19572, AT2G07245, NDL3, AT2G19780, HXK2, AT2G19880, AT2G20050, AT2G07285, RPN1A, AT2G21185, AT2G21230, AT2G21235, AT2G21820, AT2G21830, AT2G21860, CYP79B3, HB6,
AT2G22440, AT2G07605, AT2G07615, MIR779, MIR405a, IAA8, AT2G23100, AT2G23110, AT2G23118, AT2G23700, AT2G23910, AT2G24280, AT2G24545, AT2G24625, AT2G25150, CYP82F1, RR12, CCP3, AT2G25250, EBF1, AT2G25590, DBP1, AT2G25625, AT2G26050, PEX10,
AT2G26355, PDE135, AT2G26520, HO2, AT2G26600, AGO4, AT2G08215, AT2G28050, AT2G28060, AT2G28120, AT2G28200, AT2G08260, CNGC15, LOG1, AT2G28671, AT2G28720, AT2G28725, AT2G28870, RTFL2, GSTU6, GSTU5, AT2G29452, AT2G29500, AT2G29510, AT2G29620,
AT2G29628, THIC, AT2G29670, MAPKKK14, BLOS1, AT2G30350, SIP4, C4H, AT2G30550, AT2G30560, AT2G31040, AT2G31050, AT2G31090, AT2G31370, GUN1, AT2G31540, AT2G31940, AT2G08500, LCR75, GSL03, AT2G31990, AT2G32295, RALFL18, AT2G33140, PKT3,
AT2G08590, BBX12, AT2G08630, EMB3113, iqd9, AT2G34350, AT2G34480, AT2G34620, AT2G08675, AT2G34810, AT2G08690, MEE25, EDA3, AT2G34930, VSR5, AT2G08710, AT2G35170, PLL1, AT2G35580, AT2G35585, AT2G35640, AT2G35730, scpl28, SAMTL, AT2G35810,
AT2G35820, AT2G35850, AT2G35900, AT2G35910, AT2G35920, NHL12, AT2G35965, YLS9, LOG2, EMB3114, TIM44-2, AT2G36090, AT2G36290, AT2G36295, AT2G36320, FBA6, AT2G36470, AT2G36500, LOS2, AT2G36540, AT2G36885, RAX2, ABCB1, AT2G36950, NAP12,
TRFL8, AT2G37030, AT2G37125, AT2G37440, AT2G37610, AT2G37700, AT2G37840, AT2G08900, AT2G08905, AT2G08910, AT2G08915, SOUL-1, AT2G08920, PHT4;2, AT2G38090, AT2G38370, AGT3, AT2G08970, AT2G38600, AT2G08975, AT2G38646, AT2G39170, ATATH8, AT2G39210, JAL22,
MAKR4, AT2G39375, AT2G39518, BIK1, AT2G09070, AT2G09075, RCA, AT2G39865, PROT1, HSPRO2, AT2G09110, ELF4, GEA6, AT2G40250, LAC5, AT2G40650, AT2G40660, AT2G40820, ACA4, AT2G41600, AT2G41610, AT2G09290, MIZ1, AT2G41670, ABCA1,
AT2G41705, AT2G09315, MAX2, AT2G09405, PAR1, AT2G42970, AT2G42975, AT2G42990, NPG1, AT2G09415, AT2G43120, AT2G43320, INT1, AT2G43500, AT2G43590, AT2G43800, AT2G43880, AT2G44060, AT2G44175, AT2G44340, AT2G44380, AT2G44430, PEN2, TPK2, AT2G44820,
AT2G44830, HB4, GATA2, HAM1, AT2G45180, AT2G45460, AT2G45590, AT2G45600, CPFTSY, AT2G45780, PMM, PLIM2a, AT2G45810, SK20, AT2G09675, ATI1, AT2G45990, BPS2, LCBK2, AT2G46150, CPC, PI4K GAMMA 4, AT2G09725, AT2G09735, AT2G46600,
AT2G09740, RS31a, AT2G46640, CYP78A6, HB-7, KCS13, AT2G46735, GulLO2, AT2G46810, IAA20, AT2G47370, AT2G47380, AT2G09915, AT2G09945, RFI2, AT2G47830, Tic20-II, AT2G47844, AT2G48060, RPH1, AT3G01300, AT3G01310, DOX1, HB-1, CYP38,
AT3G01490, GLCAK, AT3G01690, AT3G01760, AT3G01055, AT3G01820, AT3G01830, WRKY45, AT3G01980, ACR6, AT3G02010, RPK2, AT3G01095, COL2, AT3G02390, AT3G02400, SAMDC, AT3G02480, AT3G03210, AT3G03230, AT3G03341, AT3G03350, AT3G03776, MS2, SAUR29,
AT3G03826, SAUR27, AT3G03845, AT3G03847, AT3G01365, APK3, AT3G04000, AT3G04470, AT3G04560, AHL19, NEK2, AT3G04860, WNK1, AT3G01595, AT3G05050, AT3G05110, RLP31, ALY2, RAD9, AT3G05500, AT3G01655, TOPP9, RPL18, AT3G01795, APC11,
AT3G05900, AT3G05920, GLP8, AT3G05940, TSC10A, AT3G06090, AT3G06125, AT3G06150, AT3G06160, AT3G06210, MEE32, AGP27, AT3G01865, AT3G06620, AGL91, AT3G07010, CSLC6, AT3G01965, AT3G07380, AT3G07470, AT3G07480, AT3G07600, IBM1, AT3G08030, AT3G08840,
PYD4, AT3G08930, AT3G09060, AT3G09470, AT3G09480, AT3G09490, AT3G09510, MCM8, AT3G09670, IQD1, AT3G09760, MDHAR, AT3G09960, AT3G10090, AT3G10320, AT3G10330, NAC052, NAC053, SUN2, AT3G10880, AT3G10910, AT3G02395, AT3G02405, AT3G11415, AT3G11420,
AT3G11690, SCPL15, TGA6, CYSB, AT3G12710, HAC5, AT3G13120, AT3G13130, AT3G13430, AT3G02695, AT3G13432, AT3G13600, AT3G13672, PRA8, CYP90D1, AT3G14172, GLIP4, AT3G02905, PAE2, AT3G14340, SRF7, AT3G14380, NTMC2T6.2, AT3G14595, AT3G14920,
AT3G15070, AT3G15080, AT3G03035, AT3G15260, AT3G15358, AT3G15470, AT3G03125, AT3G15518, AT3G15570, AT3G15578, PLDALPHA1, AT3G15770, AT3G15810, WSIP2, AT3G15890, AT3G03195, AT3G15940, AT3G16175, AT3G16180, AT3G16350, NSP4, MPPalpha, AT3G03335, AT3G16780, AT3G16800,
CTL2, AT3G16930, HCF107, AT3G17070, mtLPD2, AT3G03475, MTO3, AT3G17400, CIPK1, GLN1.3, MPK9, AT3G03615, UMAMIT4, AT3G03665, AT3G18350, AT3G03765, AT3G18775, PERK6, AT3G18815, RAB7B, Tic62, DNF, ATCAD4, AT3G19552, PUT5,
AT3G19560, AT3G03925, AT3G19895, AT3G19900, AT3G19910, STP4, AT3G19950, AT3G03935, PUM5, PAP18, AT3G20900, NF-YA9, GLTP3, DOF2, AT3G21690, SGP2, AT3G22436, AT3G22440, AT3G22540, AT3G22550, AT3G22750, HSFA6B, AT3G23170, AT3G23175, AT3G23325,
MIR853, AT3G04475, AT3G04495, RTFL13, DVL21, GATA1, AT3G24093, AT3G24100, GR1, AT3G04685, MSH7, MBF1C, AT3G24517, AT3G04775, AT3G24612, AT3G24614, AT3G24615, AT3G24640, AT3G04795, AT3G24670, RIN4, AT3G25410, AT3G25590, AT3G25640, AT3G25795,
AT3G25870, CLE27, CYP71B23, AT3G26440, AT3G26550, ARO4, AT3G26700, ICE1, AT3G26750, AT3G26934, AT3G27050, AT3G27090, G6PD5, AT3G27880, UMAMIT46, AT3G28420, AT3G28710, MYB30, AT3G28950, AT3G05655, UGD2, MYB121, ERD5, DAYSLEEPER, AT3G06615,
AT3G43670, AT3G06765, AT3G44590, AT3G44620, AT3G45110, AT3G07075, AT3G45210, AT3G45530, AT3G45700, AT3G07245, AT3G45710, AT3G07395, AT3G46310, UXS5, AT3G46700, AT3G46890, ftsh7, AT3G07805, ABCA2, ABCA7, HA4, AT3G47965, AT3G47980, CYP94B3, AT3G48570,
AT3G49115, PRXCB, AT3G49200, AT3G49220, AT3G49270, AT3G49307, DIN11, PSK4, AT3G49790, AT3G49880, AT3G49930, CYCD3;3, AT3G50270, AT3G50280, AT3G08115, AT3G50520, BEH1, AT3G08160, GATL2, AT3G50780, HB28, BCS1, LTI30, XERO1, AT3G51150,
AT3G51171, AT3G51350, AT3G08190, TMT3, AT3G51500, AT3G51510, FER, IMK2, AT3G51950, AT3G08215, BZIP24, ASAT1, AT3G52060, AT3G52070, SYP122, PAD4, AT3G52480, OFP18, ZPR3, RIP3, AT3G53380, AT3G53390, GCP4, AT3G53770, RBL4,
AT3G53950, AT3G54000, AtIPCS1, BZIP25, AT3G54625, AT3G55020, AT3G55390, eIF6A, AT3G55735, PROT2, U5.1*, AT3G55890, AT3G56160, CAN, AT3G56230, AT3G56590, CAM3, AT3G08745, AT3G56891, AT3G56900, AT3G08805, SIP2;1, PIP5K4, AT3G57020, ACA11,
AT3G57340, AT3G57780, AT3G58130, SHP1, AT3G58795, GAUT15, ABCC10, AT3G59470, AT3G59850, ARGOS, AT3G09315, SPL12, AT3G60070, AT3G60075, AT3G60080, AT3G60090, AT3G09355, AT3G60110, DIN2, AT3G60238, AT3G60260, AT3G09395, AT3G60450, AT3G60480, AT3G60490,
AT3G09425, AT3G09435, AT3G09445, AT3G60680, AT3G60690, AT3G60980, GAUT1, AT3G61160, CYSC1, AT3G09675, AT3G61690, AT3G61962, AT3G62120, LCD, AT3G62240, AT3G62245, UBQ5, AT3G62380, AT3G62630, AT3G62650, GATL7, ATL5, AT3G62695, EDL3, AT3G63070,
MIRO2, AT3G63210, TRM5, AT4G00200, AT4G00305, CYP86A2, AT4G00500, AT4G00520, BSK3, AT4G00755, MIR165b, AT4G01330, AT4G01460, NTM1, AT4G01610, EXPA17, AT4G01730, SAM-2, AT4G02120, AT4G02170, AT4G04115, AT4G02930, AT4G04355, MIR826a, AT4G03040,
MIR826b, AOP1, AT4G03113, GRH1, AT4G03200, DFL2, RMA1, GSL1, AT4G04985, AT4G05045, U49.1, AT4G05055, AT4G06534, AT4G06744, AT4G07390, KNAT1, AT4G08240, APRL6, FBH2, AT4G09420, CINV2, AT4G09520, AT4G09560, AT4G09760, RPS18C,
AT4G10150, AT4G05810, AT4G10730, BTI2, AT4G11350, MIR8172, HMGS, PGRL1B, AT4G12010, WRKY19, AT4G05940, AT4G12090, ORP2B, AT4G12690, AT4G06000, AT4G13040, AT4G06095, AT4G14020, XTH15, AT4G14260, AT4G14270, AT4G14342, AT4G14345, AT4G14720, AT4G14740,
AT4G06280, AT4G14930, BAM5, AT4G06295, BBX30, CYP702A3, CYP702A6, UGT84A1, AT4G15610, AT4G16060, AT4G16150, ATG8F, AT4G16630, U1.11p, AT4G16748, AT4G16970, AT4G16980, MAP70-5, HAT1, AT4G17720, SYP23, AT4G17900, NAC071, APRR2, GOX3,
DEG5, AT4G18425, RABA1e, AT4G18450, SNI1, AT4G18975, AT4G19110, AT4G19200, CYP707A1, ChiC, AT4G19975, PTAC9, GSO1, TSF, AT4G20930, AT4G20935, ATDOF4.2, AAT1, VPS28-1, AT4G21930, sks4, SRF8, AT4G22190, AT4G22212, AT4G22233,
AT4G22235, IM, MRB1, LPPbeta, TPPG, CYP706A2, AT4G22730, AT4G22770, AT4G22810, AT4G07105, AT4G23030, CRK11, AT4G23205, EMB1290, AT4G07115, AT4G23390, PIP1;5, AIRP1, CHX17, CRF2, AT4G23820, AT4G23840, NLP7, AT4G24110, AT4G24130,
SLY1, AT4G24410, AT4G07275, CER2, AT4G25030, AT4G25310, AT4G25620, DTX35, ACD1-LIKE, AT4G25660, AT4G25690, CK1, BGAL12, MAP65-2, AT4G26770, AT4G26810, ACO2, AT4G27280, AT4G27290, AT4G27300, AT4G07805, AT4G27415, AT4G27450, AT4G27480, RRP41L,
PRA1.H, TPS4, PEL1, AT4G27654, TAP38, MTM1, AT4G28030, UMAMIT33, AT4G28088, AT4G07985, AT4G28100, MYB41, AT4G28140, EXPB3, AT4G28260, HAE, AT4G28570, AT4G28703, AT4G28770, AT4G28775, AT4G29100, AT4G29270, LCR23, AT4G30060, ATR2,
AT4G30260, CNGC17, AT4G30460, AT4G08325, AT4G30680, AT4G30690, AT4G08355, AT4G30790, SDG4, FAD6, AT4G08385, RPS6, AT4G31740, AT4G31895, PKR2, ASP5, VAMP711, AT4G32160, KAT3, AME3, AT4G32750, AT4G32760, AT4G33130, AT4G33140, PME44,
AT4G33467, BCA5, AT4G08815, AT4G33660, AT4G33666, AT4G33700, PAB2, UGT73B2, AT4G34180, AT4G08965, AT4G34320, RRTF1, AT4G34480, BLH6, SSR16, ASE2, AT4G34750, AT4G09045, AT4G09055, bZIP19, AT4G35110, BSK1, GLUR2, TMT2, CPK5,
AT4G35660, AT4G35750, AT4G35880, J11, SAUR9, PMT6, AT4G09375, GBF1, IRX14, PLP5, PLP1, MES9, AT4G37240, CYP81D5, BRU6, CYP81F4, AT4G37435, AT4G37440, AT4G37510, AT4G37550, NPY5, SHR, AT4G09535, AT4G37660, AT4G09575,
AT4G37690, AT4G37700, GRF2, AT4G38380, RHS17, AT4G38545, AT4G38550, MYB4, ROC1, AT4G38810, AT4G38860, AT4G38900, AT4G38905, AT4G39130, AT4G39170, AT4G39360, PLS, AT4G39404, AT4G39780, AT4G39900, FRB1, AT5G01215, SQD2, AT5G01300, AT5G00760,
mSFC1, TBL3, AT5G01365, AT5G01750, AT5G01760, AT5G01780, AT5G01880, AT5G01881, RPL, AT5G02090, AT5G02170, AT5G02220, EXPA9, AT5G02350, ALG10, SGR9, AT5G03130, JKD, AT5G03204, DIP2, LOG6, EIN2, AT5G03500, AT5G03550, SBE2.2,
AT5G03995, AT5G04000, AT5G04250, AT5G04460, MTM2, AT5G05220, AT5G05230, AT5G05330, AT5G05420, AT5G05450, AT5G05790, AT5G05795, AT5G01235, AT5G01245, AT5G06520, AT5G06670, SPC98, AT5G06790, AT5G06800, AT5G06865, PGIP2, AT5G06930, AT5G01325, BON2, AT5G07322,
AT5G07360, IPK2a, CYCP4;3, PMSR2, AT5G07571, AT5G07620, SOB5, AGAL2, AT5G08505, AT5G08510, AT5G08560, AT5G08565, AT5G08650, AT5G08660, AT5G09300, HEC3, PEP7, PROPEP4, PROPEP5, TGA4, AT5G01655, SULTR2;1, ASN3, AT5G10400, AT5G10410,
AGP4, AT5G10570, AT5G10625, AT5G10965, SPS2F, AT5G11225, AT5G11230, EMF1, AT5G11550, AT5G11610, AT5G11650, MSL10, AT5G12120, PDE149, PYD2, AT5G12440, CPK7, NF-YA1, MYB46, AT5G12950, SFC, AT5G13310, AT5G13500, PAO1, ZIFL1,
AT5G14210, RGLG2, DRM2, AT5G14680, AT5G15190, HB30, AT5G15240, AT5G15340, AT5G15500, AT5G15510, AT5G15700, AT5G15710, AT5G15750, AT5G15780, GEX3, AT5G16230, AT5G16235, AT5G16240, AT5G16430, IPP1, AT5G16730, AT5G17190, GAD, AT5G02805, AT5G02865,
AT5G18030, SAUR22, SAUR23, AT5G18260, AT5G02885, SIP1;2, NAC088, AT5G18470, AT5G18640, AILP1, APL1, AT5G19230, AT5G19240, AT5G19300, AT5G03075, AT5G19340, AT5G19350, CDPK19, NUDT20, AT5G19850, AT5G19860, AT5G20050, NUDX19, AT5G20190, AGG3,
AT5G20670, TBL16, AT5G20820, SUS1, AT5G20840, AT5G03295, AT5G21080, AT5G21090, AT5G21280, AT5G03325, AT5G03335, TPR7, ELM1, AT5G22355, AT5G03395, AT5G22390, AT5G22820, MGT10, VPS24.1, AT5G23460, AT5G03645, AT5G23750, AT5G23870, AT5G03685, AT5G24080,
AT5G24100, AGP41, SQP2, AT5G24210, AT5G24316, AT5G24355, IRE1-1, AT5G03785, AT5G24690, AT5G24760, VSP1, AT5G24870, AT5G24890, AT5G03915, CYP71B11, CYP71B12, ESE3, AT5G03945, AT5G25240, AT5G03985, DGR2, AT5G04015, AT5G25510, AT5G25520, TRM8,
AT5G04325, DEG14, MIR164c, AT5G04615, AT5G28400, AN3, AT5G35200, AT5G35460, AT5G35732, AT5G36920, EMB1467, AT5G37550, AT5G37590, AT5G37740, TCH2, AT5G38210, TSBtype2, AT5G39380, AT5G39590, UMAMIT40, AT5G40250, AT5G40340, SIP1, U6acat, AT5G40400,
PBB2, AT5G40660, AT5G40670, AUG6, CLC-A, AT5G40960, AT5G41050, AT5G41060, XPB1, AT5G41690, UBC8, RGTA2, BIP2, BG_PPAP, PER64, AT5G42290, AT5G06295, AT5G42320, SDG25, AT5G42500, CYP71A16, AT5G42860, SCP2, AT5G42895, AT5G42930,
AT5G43450, AT5G43455, AT5G43460, AT5G43535, AT5G06535, BHLH92, ATAUX2-11, AT5G43745, AT5G43770, AT5G43830, HSFA6A, ABCI21, AT5G44250, AT5G44260, AT5G44470, DUR, AT5G44580, CHR4, PP2-A8, AT5G45095, AT5G45120, MIR168b, RPA70C, AT5G45630, CIPK19,
NUDT11, AT5G46040, AT5G46070, APE2, CUL4, RWA1, KCO2, ABCB7, bHLH071, BOU, AT5G46810, AT5G47000, LON2, CBL9, AT5G47190, RAB1A, AT5G47360, RABA5a, AT5G47540, AT5G47610, AT5G47620, NUDT2, AT5G47660, PGLP2, FPS1,
AT5G48200, GLR1.3, AT5G48657, AT5G48660, AT5G07285, CB5-D, AT5G07295, HCT, LCR86, AT5G48960, AT5G49100, AT5G49170, AT5G49440, CP1, AT5G49760, CLC-C, AT5G50230, PIMT2, AT5G50350, AT5G50360, AT5G50361, EXO70F1, UBC33, AT5G50760, AT5G50860,
CLPC1, AT5G51650, CPSF160, AT5G51670, AGL71, AT5G51880, CBF4, RUP1, AT5G52280, LTI78, AT5G52420, AT5G52480, AT5G52490, AT5G52880, MAKR6, AT5G53110, SPDS3, AT5G53420, AT5G53440, ORG1, AT5G53480, AT5G53500, AT5G53710, AT5G53720, AT5G53820,
AT5G08065, AT5G08085, AT5G54040, U5.11, MAMI, AT5G54130, AT5G54145, PORA, MYB49, G18F, PDC2, AT5G54970, AT5G55045, AT5G55050, AT5G55640, AT5G55855, D6PK, AT5G56240, AT5G56460, AT5G08605, NAC099, PFK7, AT5G56790, AT5G56880, AT5G08745,
AT5G08755, AT5G57670, AT5G08775, P1R1, EOL2, FOLK, ROC7, cPT5, AT5G58784, AT5G58787, AT5G08895, UXS3, LTP4, LTP3, AT5G59480, RTFL5, MYB59, AT5G08945, AT5G59930, ALP, PIP2;4, AT5G08965, AT5G08970, TCP5, AT5G61200,
AT5G61340, AT5G09015, AT5G61550, CNX1, APC1, BON1, GT18, AT5G09055, AT5G62370, MYB96, EB1B, AT5G62570, AT5G62573, AT5G62610, AT5G62620, AT5G62820, AT5G62865, AT5G63120, AT5G63130, AT5G63190, TBL14, DIT2.1, SAC51, AT5G64430, FAAH,
AT5G64710, WRKY51, DPE1, AT5G64980, BST1, AT5G65100, TPPJ, AT5G65240, AT5G65320, AGL78, GRF8, AT5G65440, AT5G65470, AT5G65535, AT5G65540, AT5G65575, AT5G65580, AT5G65613, AT5G65615, AT5G65620, WAVH2, ATBCAT-5, ACS5, ATGRIP, STR16,
MIR170, AT5G66050, AT5G66220, AT5G66230, AT5G09605, AT5G09615, DIM1B, RAB18, PLP3b, AT5G66580, AT5G09635, AT5G66720, AT5G09705, AT5G66770, AT5G66860, ASL1, AT5G66910, HEC1, AT5G67130, AT5G67140, AT5G09825, AT5G09835, IRX15-L, AT5G09875, AT5G67430,
BT4, AT5G67488, AT5G67610

Transcription factor: HAT22 (Homeobox-leucine zipper protein family)
